cellular response to vitamin D
Canis lupus familiaris, Gene Ontology annotations

Any process that results in a change in state or activity of a cell (in terms of movement, secretion, enzyme production, gene expression, etc.) as a result of a vitamin D stimulus.

Identifier: GO:0071305
Synonyms: cellular response to calciferol
Parent terms: is a response to vitamin D; is a cellular response to vitamin; is a cellular response to lipid; is a cellular response to oxygen-containing compound
Child terms with annotated genes: vitamin D receptor signaling pathway (1)
Aspect: biological process
Evidence codes: IEA electronic annotation

Genes annotated directly: involved in, IEA (5):
CDON FES CYP27B1 SFRP1 VDR
